Organism: Homo sapiens
Source: DisGeNET, all sources
Class: Mental or Behavioral Dysfunction

Score 0.3 or more (24):
- OPRK1 (opioid receptor kappa 1)
- CACNA1C (calcium voltage-gated channel subunit alpha1 C)
- CRH (corticotropin releasing hormone)
- SLC6A3 (solute carrier family 6 member 3)
- ANK3 (ankyrin 3)
- COMT (catechol-O-methyltransferase)
- CRHR1 (corticotropin releasing hormone receptor 1)
- HTR1A (5-hydroxytryptamine receptor 1A)
- IDO1 (indoleamine 2,3-dioxygenase 1)
- KCNK2 (potassium two pore domain channel subfamily K member 2)
- SETDB1 (SET domain bifurcated histone lysine methyltransferase 1)
- DISC1 (DISC1 scaffold protein)
- SLC17A7 (solute carrier family 17 member 7)
- ATP1A3 (ATPase Na+/K+ transporting subunit alpha 3)
- CCR6 (C-C motif chemokine receptor 6)
- CCR7 (C-C motif chemokine receptor 7)
- CRHR2 (corticotropin releasing hormone receptor 2)
- DRD2 (dopamine receptor D2)
- GJA1 (gap junction protein alpha 1)
- MC4R (melanocortin 4 receptor)
- PITX3 (paired like homeodomain 3)
- MAPK1 (mitogen-activated protein kinase 1)
- SLC1A3 (solute carrier family 1 member 3)
- SLC6A4 (solute carrier family 6 member 4)

Score 0.1 to 0.3 (1):
- PENK (proenkephalin)

Score below 0.1, mostly text-mined (68):
- BDNF (brain derived neurotrophic factor)
- IL6 (interleukin 6)
- CECR (cat eye syndrome chromosome region)
- CNR1 (cannabinoid receptor 1)
- IL1B (interleukin 1 beta)
- CHPT1 (choline phosphotransferase 1)
- AIF1 (allograft inflammatory factor 1)
- APOE (apolipoprotein E)
- CHRNB4 (cholinergic receptor nicotinic beta 4 subunit)
- CNC2 (Carney complex type 2, multiple neoplasia and lentiginosis)
- CPT1A (carnitine palmitoyltransferase 1A)
- CPT2 (carnitine palmitoyltransferase 2)
- CSF2 (colony stimulating factor 2)
- CX3CR1 (C-X3-C motif chemokine receptor 1)
- DPP4 (dipeptidyl peptidase 4)
- DPT (dermatopontin)
- GABPA (GA binding protein transcription factor subunit alpha)
- GRIA1 (glutamate ionotropic receptor AMPA type subunit 1)
- GRIN2D (glutamate ionotropic receptor NMDA type subunit 2D)
- NR3C1 (nuclear receptor subfamily 3 group C member 1)
- HCRT (hypocretin neuropeptide precursor)
- IDS (iduronate 2-sulfatase)
- IL17A (interleukin 17A)
- KRT7 (keratin 7)
- LAMC2 (laminin subunit gamma 2)
- LEP (leptin)
- LPA (lipoprotein(a))
- LRP2 (LDL receptor related protein 2)
- MBNL1 (muscleblind like splicing regulator 1)
- NFE2L2 (NFE2 like bZIP transcription factor 2)
- NFKB1 (nuclear factor kappa B subunit 1)
- P2RX7 (purinergic receptor P2X 7)
- P4HB (prolyl 4-hydroxylase subunit beta)
- PDE4A (phosphodiesterase 4A)
- CFP (complement factor properdin)
- POMC (proopiomelanocortin)
- PRKAR1A (protein kinase cAMP-dependent type I regulatory subunit alpha)
- PRL (prolactin)
- PVALB (parvalbumin)
- RAC1 (Rac family small GTPase 1)
- RELA (RELA proto-oncogene, NF-kB subunit)
- SAT1 (spermidine/spermine N1-acetyltransferase 1)
- SLC8A1 (solute carrier family 8 member A1)
- SYT1 (synaptotagmin 1)
- TAL1 (TAL bHLH transcription factor 1, erythroid differentiation factor)
- TLR4 (toll like receptor 4)
- TNF (tumor necrosis factor)
- FADD (Fas associated via death domain)
- CDYL (chromodomain Y like)
- HOMER1 (homer scaffold protein 1)
- KEAP1 (kelch like ECH associated protein 1)
- CIT (citron rho-interacting serine/threonine kinase)
- SIRT2 (sirtuin 2)
- MCF2L (MCF.2 cell line derived transforming sequence like)
- SIRT1 (sirtuin 1)
- PADI1 (peptidyl arginine deiminase 1)
- GAL (galanin and GMAP prepropeptide)
- SCLY (selenocysteine lyase)
- ATF7IP (activating transcription factor 7 interacting protein)
- GORASP1 (golgi reassembly stacking protein 1)
- PDIA2 (protein disulfide isomerase family A member 2)
- PINK1 (PTEN induced kinase 1)
- WNK1 (WNK lysine deficient protein kinase 1)
- DHDDS (dehydrodolichyl diphosphate synthase subunit)
- BICC1 (BicC family RNA binding protein 1)
- GBP5 (guanylate binding protein 5)
- TPH2 (tryptophan hydroxylase 2)
- IDO2 (indoleamine 2,3-dioxygenase 2)

Disease: Anhedonia
UMLS: C0178417
